# dimethylallyltranstransferase activity

Organism: Macaca mulatta
Source: Gene Ontology annotations
Aspect: molecular function
Evidence codes: IBA biological aspect of ancestor; IEA electronic annotation

Catalysis of the reaction: dimethylallyl diphosphate + isopentenyl diphosphate = (2E)-geranyl diphosphate + diphosphate.

Genes annotated directly (3):
- A0A1D5QBT1: enables, IBA; IEA
- FDPS (farnesyl diphosphate synthase): enables, IEA; IBA
- GGPS1 (geranylgeranyl diphosphate synthase 1): enables, IEA

Identifier: GO:0004161
Synonyms: dimethylallyltransferase activity; geranyl diphosphate synthase activity
Parent terms: is a prenyl diphosphate synthase activity
